# Wilms Tumor

Organism: Homo sapiens
Source: Enrichr library MAGMA Drugs and Diseases
Set type: genes mapped to variants associated with a trait
Resource: https://github.com/nybell/drugsets/tree/main/DATA/GENESETS

Genes (17):
- ALOX15 (arachidonate 15-lipoxygenase)
- APEX1 (apurinic/apyrimidinic endodeoxyribonuclease 1)
- AR (androgen receptor)
- CYP1A2 (cytochrome P450 family 1 subfamily A member 2)
- CYP2D6 (cytochrome P450 family 2 subfamily D member 6 (gene/pseudogene))
- CYP3A4 (cytochrome P450 family 3 subfamily A member 4)
- EHMT2 (euchromatic histone lysine methyltransferase 2)
- ESR1 (estrogen receptor 1)
- HTT (huntingtin)
- NR3C1 (nuclear receptor subfamily 3 group C member 1)
- POLR2A (RNA polymerase II subunit A)
- PPARD (peroxisome proliferator activated receptor delta)
- RECQL (RecQ like helicase)
- RORC (RAR related orphan receptor C)
- RXRA (retinoid X receptor alpha)
- THRB (thyroid hormone receptor beta)
- VDR (vitamin D receptor)
